Dusp1
Mus musculus, miEAA, NPInter mature

microRNAs (30):
- mmu-miR-669f-3p
- mmu-miR-1903
- mmu-miR-330-3p
- mmu-miR-142a-3p
- mmu-miR-200c-3p
- mmu-miR-1971
- mmu-miR-203-3p
- mmu-miR-466g
- mmu-miR-425-3p
- mmu-miR-411-3p
- mmu-miR-326-3p
- mmu-miR-153-3p
- mmu-miR-218-2-3p
- mmu-miR-466l-3p
- mmu-miR-7229-5p
- mmu-miR-22-3p
- mmu-miR-331-3p
- mmu-miR-101a-3p
- mmu-miR-2136
- mmu-miR-429-3p
- mmu-miR-144-3p
- mmu-miR-98-5p
- mmu-miR-1839-3p
- mmu-miR-1961
- mmu-miR-379-3p
- mmu-miR-599
- mmu-miR-200b-3p
- mmu-miR-758-3p
- mmu-miR-202-3p
- mmu-miR-101b-3p
